negative regulation of memory T cell differentiation
Homo sapiens, Gene Ontology annotations

Any process that stops, prevents, or reduces the rate of memory T cell differentiation.

Identifier: GO:0043381
Synonyms: down regulation of memory T cell differentiation; down-regulation of memory T cell differentiation; downregulation of memory T cell differentiation; negative regulation of memory T lymphocyte differentiation; negative regulation of memory T-cell differentiation; negative regulation of memory T-lymphocyte differentiation
Parent terms: is a negative regulation of immune effector process; is a regulation of memory T cell differentiation; is a negative regulation of T cell differentiation; is a negative regulation of immune response
Regulates: negatively regulates memory T cell differentiation
Aspect: biological process
Evidence codes: IDA direct assay

Genes annotated directly (1):
- IFNL1 (interferon lambda 1): involved in, IDA PMID:19346497
